# Coloboma of choroid and retina

Organism: Homo sapiens
Source: DisGeNET, curated associations
Class: Congenital Abnormality

Associated genes (5):
- ACTG1 (actin gamma 1): score 0.30; ORPHANET; 1 papers
- PAX6 (paired box 6): score 0.30; ORPHANET; 2 papers
- SALL2 (spalt like transcription factor 2): score 0.30; ORPHANET; 1 papers
- FZD5 (frizzled class receptor 5): score 0.30; ORPHANET; 1 papers
- ABCB6 (ATP binding cassette subfamily B member 6 (LAN blood group)): score 0.30; ORPHANET; 1 papers

UMLS: C4708599
